Cell type: Cone cell, Retina
Species: Homo sapiens
Database: CellMarker 2.0
Cell Ontology: CL:0000573
Papers: Single-cell transcriptomic atlas of the human retina identifies cell types associated with age-related macular degeneration. Nature communications 2019 (PMID 31653841)
Tissue: Retina
Condition: normal

Marker genes (4):
- GNAT2 (G protein subunit alpha transducin 2): experiment (PMID 31653841)
- OPN1SW (opsin 1, short wave sensitive): experiment (PMID 31653841)
- OPN1LW (opsin 1, long wave sensitive): experiment (PMID 31653841)
- OPN1MW (opsin 1, medium wave sensitive): experiment (PMID 31653841)
